# autosomal recessive intellectual developmental disorder 59

Organism: Saccharomyces cerevisiae S288C
Source: Alliance of Genome Resources disease annotations
Evidence codes: IEA electronic annotation

An autosomal recessive intellectual developmental disorder that has material basis in homozygous mutation in the IMPA1 gene on chromosome 8q21.

Associated genes (2):
- INM1 (inositol monophosphate 1-phosphatase INM1): implicated via orthology, IEA based on IMPA1 (Hsa)
- INM2 (inositol monophosphate 1-phosphatase INM2): implicated via orthology, IEA based on IMPA1 (Hsa)

Identifier: DOID:0081221
Synonyms: IMPA1-RELATED CONDITION; INTELLECTUAL DISABILITY, AUTOSOMAL RECESSIVE 59; mental retardation, autosomal recessive 59; MRT59
Parent terms: is a autosomal recessive intellectual developmental disorder
